Organism: Danio rerio
Source: Gene Ontology annotations
Aspect: biological process
Evidence codes: IMP mutant phenotype; ISS sequence or structural similarity

Genes annotated directly (2):
- isl1a (ISL LIM homeobox 1a): acts upstream of or within, IMP PMID:25149090
- lhx1a (LIM homeobox 1a): involved in, ISS

Further genes annotated to more specific terms (1):
- mib1 (MIB E3 ubiquitin protein ligase 1)

GO term: spinal cord association neuron differentiation
The process in which neuroepithelial cells in the neural tube acquire specialized structural and/or functional features of association neurons. Association neurons are cells located in the dorsal portion of the spinal cord that integrate sensory input. Differentiation includes the processes involved in commitment of a cell to a specific fate.
Identifier: GO:0021527
Synonyms: spinal cord dorsal interneuron differentiation
Parent terms: is a cell differentiation in spinal cord; is a central nervous system neuron differentiation; part of dorsal spinal cord development
Child terms with annotated genes: spinal cord association neuron specification (1)
